GO term: type B pancreatic cell proliferation
Species: Xenopus laevis
Database: Gene Ontology annotations
Description: The multiplication or reproduction of pancreatic B cells, resulting in the expansion of an pancreatic B cell population. Pancreatic B cell are cells of the pancreas that secrete insulin.
Identifier: GO:0044342
Synonyms: pancreatic B cell proliferation; pancreatic beta cell proliferation
Parent terms: is a epithelial cell proliferation
Aspect: biological process
Evidence codes: ISS sequence or structural similarity

Genes annotated directly (1):
- bglap.S (bone gamma-carboxyglutamate protein S homeolog): acts upstream of or within, ISS
